Organism: Homo sapiens
Source: miEAA, miRPathDB GO Biological process mature

microRNAs (5):
hsa-miR-148a-3p, hsa-miR-214-3p, hsa-miR-296-5p, hsa-miR-30a-3p, hsa-miR-34a-5p

microRNA set: apoptotic process involved in development
